Organism: Homo sapiens
Source: miEAA, NPInter precursor

microRNAs (1):
- hsa-mir-320a

microRNA set: KDELR1
